microRNA set: ISGF3 complex (GO:0070721)
Species: Mus musculus
Database: miEAA, GO Annotations indirect mature

microRNAs (27):
mmu-miR-125b-5p mmu-miR-669f-3p mmu-miR-1195 mmu-miR-351-5p mmu-miR-3082-3p mmu-miR-23a-3p mmu-miR-9-5p mmu-miR-669m-3p mmu-miR-466e-3p mmu-miR-19b-3p mmu-miR-362-3p mmu-let-7b-5p mmu-miR-717 mmu-miR-467g mmu-miR-466d-3p mmu-miR-297b-3p mmu-miR-3089-5p mmu-miR-125a-5p mmu-miR-3102-3p mmu-miR-3097-3p mmu-miR-709 mmu-miR-146a-5p mmu-miR-466n-3p mmu-miR-15a-5p mmu-miR-329-3p
mmu-miR-875-5p mmu-miR-466a-3p
